Tricuspid regurgitation
Homo sapiens, Human Phenotype Ontology gene annotations

Failure of the tricuspid valve to close sufficiently upon contraction of the right ventricle, causing blood to regurgitate (flow backward) into the right atrium.

Identifier: HP:0005180
Synonyms: Tricuspid insufficiency; Tricuspid valve regurgitation
Parent terms: is a Abnormal tricuspid valve physiology; is a Atrioventricular valve regurgitation

Genes with this phenotype in their diseases (83):
- ABCC6 (ATP binding cassette subfamily C member 6): arterial calcification, generalized, of infancy, 2 (OMIM:614473, 1/2)
- ACTC1 (actin alpha cardiac muscle 1): Atrial septal defect, ostium secundum type (ORPHA:99103, occasional)
- ADAMTS19 (ADAM metallopeptidase with thrombospondin type 1 motif 19): cardiac valvular dysplasia 2 (OMIM:620067, 1/4)
- AGR2 (anterior gradient 2, protein disulphide isomerase family member): respiratory infections, recurrent, and failure to thrive with or without diarrhea (OMIM:620233, 1/13)
- ALG9 (ALG9 alpha-1,2-mannosyltransferase): ALG9-CDG (ORPHA:79328, occasional)
- ALPK3 (alpha kinase 3): cardiomyopathy, familial hypertrophic 27 (OMIM:618052, 1/1)
- ARL6 (ARF like GTPase 6): Bardet-Biedl syndrome 3 (OMIM:600151, 1/12)
- ARSB (arylsulfatase B): mucopolysaccharidosis type 6 (OMIM:253200, 20/28)
- ATP6AP1 (ATPase H+ transporting accessory protein 1): immunodeficiency 47 (OMIM:300972, 1/1)
- ATP6V1E1 (ATPase H+ transporting V1 subunit E1): autosomal recessive cutis laxa type 2C (OMIM:617402, 1/2)
- ATRX (ATRX chromatin remodeler): Neuroendocrine tumor of stomach (ORPHA:100075, very rare)
- CDH2 (cadherin 2): agenesis of corpus callosum, cardiac, ocular, and genital syndrome (OMIM:618929, 1/9)
- CHST14 (carbohydrate sulfotransferase 14): Ehlers-Danlos syndrome, musculocontractural type 1 (OMIM:601776, 1/5)
- CHST3 (carbohydrate sulfotransferase 3): spondyloepiphyseal dysplasia with congenital joint dislocations (OMIM:143095)
- CITED2 (Cbp/p300 interacting transactivator with ED-rich tail 2): Atrial septal defect, sinus venosus type (ORPHA:99105, occasional); Atrial septal defect, ostium secundum type (ORPHA:99103, occasional)
- CLIC2 (CLIC family member 2): X-linked intellectual disability-cardiomegaly-congestive heart failure syndrome (ORPHA:324410, occasional)
- COA6 (cytochrome c oxidase assembly factor 6): cardioencephalomyopathy, fatal infantile, due to cytochrome c oxidase deficiency 4 (OMIM:616501, 1/1)
- COL1A2 (collagen type I alpha 2 chain): Cardiac-valvular Ehlers-Danlos syndrome (ORPHA:230851, frequent)
- COX6B1 (cytochrome c oxidase subunit 6B1): mitochondrial complex IV deficiency, nuclear type 7 (OMIM:619051, 1/1)
- COX7B (cytochrome c oxidase subunit 7B): Microphthalmia with linear skin defects syndrome (ORPHA:2556, occasional)
- CSGALNACT1 (chondroitin sulfate N-acetylgalactosaminyltransferase 1): skeletal dysplasia, mild, with joint laxity and advanced bone age (OMIM:618870, 1/2)
- DLL4 (delta like canonical Notch ligand 4): Adams-Oliver syndrome 6 (OMIM:616589, 1/23)
- DNMT3A (DNA methyltransferase 3 alpha): Tatton-Brown-Rahman overgrowth syndrome (OMIM:615879, 1/13); Tatton-Brown-Rahman syndrome (ORPHA:404443, very rare)
- DOHH (deoxyhypusine hydroxylase): neurodevelopmental disorder with microcephaly, cerebral atrophy, and visual impairment (OMIM:620066, 1/5)
- DVL3 (dishevelled segment polarity protein 3): autosomal dominant Robinow syndrome 3 (OMIM:616894, 1/4)
- EFEMP2 (EGF-like fibulin extracellular matrix protein 2): cutis laxa, autosomal recessive, type 1B (OMIM:614437, 1/1)
- ERI1 (exoribonuclease 1): spondyloepimetaphyseal dysplasia, Guo-Campeau type (OMIM:620663, 1/1)
- ESAM (endothelial cell adhesion molecule): neurodevelopmental disorder with intracranial hemorrhage, seizures, and spasticity (OMIM:620371, 1/1)
- EXOSC5 (exosome component 5): cerebellar ataxia, brain abnormalities, and cardiac conduction defects (OMIM:619576, 3/3)
- FBN1 (fibrillin 1): Neonatal Marfan syndrome (ORPHA:284979, obligate); Marfan syndrome (OMIM:154700, 26/58)
- FKBP14 (FKBP prolyl isomerase 14): Ehlers-Danlos syndrome, kyphoscoliotic type, 2 (OMIM:614557, 2/5)
- FLNA (filamin A): cardiac valvular dysplasia, X-linked (OMIM:314400, 9/30); FLNA-related X-linked myxomatous valvular dysplasia (ORPHA:555877, very frequent); Melnick-Needles syndrome (OMIM:309350, 1/1)
- FLNC (filamin C): Familial isolated restrictive cardiomyopathy (ORPHA:75249, occasional)
- FNIP1 (folliculin interacting protein 1): immunodeficiency 93 and hypertrophic cardiomyopathy (OMIM:619705, 1/3)
- GATA4 (GATA binding protein 4): Atrial septal defect, ostium secundum type (ORPHA:99103, occasional)
- GATA6 (GATA binding protein 6): Atrial septal defect, ostium secundum type (ORPHA:99103, occasional)
- GON4L (gon-4 like): Li-Takada-Miyake syndrome (OMIM:621212, 1/1)
- HADHA (hydroxyacyl-CoA dehydrogenase trifunctional multienzyme complex subunit alpha): Mitochondrial trifunctional protein deficiency (ORPHA:746, occasional)
- HADHB (hydroxyacyl-CoA dehydrogenase trifunctional multienzyme complex subunit beta): mitochondrial trifunctional protein deficiency 2 (OMIM:620300, 1/1); Mitochondrial trifunctional protein deficiency (ORPHA:746, occasional)
- HCCS (holocytochrome c synthase): Microphthalmia with linear skin defects syndrome (ORPHA:2556, occasional)
- HEPHL1 (hephaestin like 1): pili torti-developmental delay-neurological abnormalities syndrome (OMIM:261990, 1/1)
- HYAL2 (hyaluronidase 2): Muggenthaler-Chowdhury-Chioza syndrome (OMIM:621063, 1/1)
- IFT56 (intraflagellar transport 56): biliary, renal, neurologic, and skeletal syndrome (OMIM:619534, 1/6)
- KIF20A (kinesin family member 20A): cardiomyopathy, familial restrictive, 6 (OMIM:619433, 2/2); Familial isolated restrictive cardiomyopathy (ORPHA:75249, occasional)
- LDB3 (LIM domain binding 3): cardiomyopathy, dilated, 2l (OMIM:621237, 1/1)
- LMOD2 (leiomodin 2): cardiomyopathy, dilated, 2G (OMIM:619897, 1/2)
- MEGF8 (multiple EGF like domains 8): MEGF8-related Carpenter syndrome (OMIM:614976, 1/5)
- MTX2 (metaxin 2): mandibuloacral dysplasia progeroid syndrome (OMIM:619127, 1/7)
- MYH6 (myosin heavy chain 6): Atrial septal defect, ostium secundum type (ORPHA:99103, occasional)
- MYH7 (myosin heavy chain 7): Ebstein malformation of the tricuspid valve (ORPHA:1880, frequent); dilated cardiomyopathy 1S (OMIM:613426, 3/4)
- MYPN (myopalladin): Familial isolated restrictive cardiomyopathy (ORPHA:75249, occasional)
- MYSM1 (Myb like, SWIRM and MPN domains 1): Congenital progressive bone marrow failure-B-cell immunodeficiency-skeletal dysplasia syndrome (ORPHA:508542, occasional)
- NCAPG2 (non-SMC condensin II complex subunit G2): Khan-Khan-Katsanis syndrome (OMIM:618460, 1/2)
- NDUFB11 (NADH:ubiquinone oxidoreductase subunit B11): Microphthalmia with linear skin defects syndrome (ORPHA:2556, occasional)
- NEK1 (NIMA related kinase 1): short-rib thoracic dysplasia 6 with or without polydactyly (OMIM:263520, very rare)
- NEXN (nexilin F-actin binding protein): autosomal recessive dilated cardiomyopathy 2M (OMIM:621261, 2/2)
- NKX2-5 (NK2 homeobox 5): Atrial septal defect, ostium secundum type (ORPHA:99103, occasional)
- NONO (non-POU domain containing octamer binding): Macrocephaly-intellectual disability-left ventricular non compaction syndrome (ORPHA:466791, occasional)
- NRAP (nebulin related anchoring protein): dilated cardiomopathy 2N (OMIM:621595, 2/2)
- PEX2 (peroxisomal biogenesis factor 2): peroxisome biogenesis disorder 5A (Zellweger) (OMIM:614866, 2/4)
- PLD1 (phospholipase D1): cardiac valvular defect, developmental (OMIM:212093)
- PPP1CB (protein phosphatase 1 catalytic subunit beta): Noonan syndrome-like disorder with loose anagen hair 2 (OMIM:617506, 1/8)
- PPP1R13L (protein phosphatase 1 regulatory subunit 13 like): arrhythmogenic cardiomyopathy with variable ectodermal abnormalities (OMIM:620519, 4/13)
- PRKAR1A (protein kinase cAMP-dependent type I regulatory subunit alpha): Familial atrial myxoma (ORPHA:615, occasional)
- PTBP1 (polypyrimidine tract binding protein 1): STAD syndrome (OMIM:621495, 1/1)
- RAD21 (RAD21 cohesin complex component): Mungan syndrome (OMIM:611376, 1/3)
- RNF2 (ring finger protein 2): Luo-Schoch-Yamamoto syndrome (OMIM:619460, 1/2)
- RPL3L (ribosomal protein L3 like): cardiomyopathy, dilated, 2D (OMIM:619371, 3/5)
- SCN4A (sodium voltage-gated channel alpha subunit 4): congenital myopathy 22A, classic (OMIM:620351, 1/5)
- SCN5A (sodium voltage-gated channel alpha subunit 5): familial atrial fibrillation 10 (OMIM:614022, 2/2)
- SDHD (succinate dehydrogenase complex subunit D): Mitochondrial Complex II Deficiency Nuclear Type 3 (OMIM:619167, 1/1); Carcinoid syndrome (ORPHA:100093, occasional)
- SLC25A24 (solute carrier family 25 member 24): Fontaine progeroid syndrome (OMIM:612289)
- SLC31A1 (solute carrier family 31 member 1): neurodegeneration and seizures due to copper transport defect (OMIM:620306, 1/1)
- TAFAZZIN (tafazzin, phospholipid-lysophospholipid transacylase): Barth syndrome (OMIM:302060, 1/1)
- TBX20 (T-box transcription factor 20): Atrial septal defect, ostium secundum type (ORPHA:99103, occasional)
- TBX5 (T-box transcription factor 5): Holt-Oram syndrome (OMIM:142900, 5/5)
- TLL1 (tolloid like 1): Atrial septal defect, ostium primum type (ORPHA:99106, frequent); Atrial septal defect, ostium secundum type (ORPHA:99103, occasional)
- TNNC2 (troponin C2, fast skeletal type): congenital myopathy 15 (OMIM:620161, 1/4)
- TNNI3 (troponin I3, cardiac type): Familial isolated restrictive cardiomyopathy (ORPHA:75249, occasional)
- TNNT2 (troponin T2, cardiac type): Familial isolated restrictive cardiomyopathy (ORPHA:75249, occasional)
- TXNDC15 (thioredoxin domain containing 15): meckel syndrome 14 (OMIM:619879, 1/4)
- VPS33A (VPS33A core subunit of CORVET and HOPS complexes): Mucopolysaccharidosis-like syndrome with congenital heart defects and hematopoietic disorders (ORPHA:505248, occasional)
- WDR37 (WD repeat domain 37): neurooculocardiogenitourinary syndrome (OMIM:618652, 1/5)
